Set: Abnormal Kidney Interstitium Morphology MP:0011425
Species: Mus musculus
Database: Enrichr library MGI Mammalian Phenotype Level 4 2024
Set type: genes associated with a phenotype
Resource: http://www.informatics.jax.org/

Genes (10):
Agtr1a Invs Bcl2 Col4a4 Ncf2 Uox INS Lgmn ZNG1A Trps1
